regulation of histone methylation
Homo sapiens, miEAA, miRPathDB GO Biological process mature

microRNAs (13):
hsa-miR-34a-5p, hsa-miR-449a, hsa-miR-126-3p, hsa-miR-200c-3p, hsa-miR-34a-3p, hsa-miR-196b-5p, hsa-miR-29b-3p, hsa-miR-26a-5p, hsa-miR-34c-5p, hsa-let-7c-5p, hsa-miR-155-5p, hsa-miR-195-5p, hsa-miR-200a-3p
